# inner limiting membrane

Organism: Danio rerio
Source: Alliance of Genome Resources curated wild-type expression
Aspect: zebrafish anatomy

Membrane on the apical surface of the retina.  The retinal vasculature becomes adhered to the apical surface of the ILM by 30dpf.

Genes expressed here (2):
- mlc1 (modulator of VRAC current 1): (Adult, immunohistochemistry) PMID:31752924; (Adult, immunohistochemistry) PMID:24824219
- hepacama (hepatic and glial cell adhesion molecule a): (Adult, immunohistochemistry) PMID:31752924; (Adult, immunohistochemistry) PMID:24824219

Identifier: ZFA:0001029
Synonyms: ILM; inner limiting membranes
Parent terms: is a anatomical entity; is a acellular anatomical structure; part of retinal neural layer
